Organism: Homo sapiens
Source: KEA3, PIPs library
Content: binding partners predicted by PIPs

Interacting proteins (21):
WIPF1, PLD2, EFNA1, EFNA2, SGK1, WAS, MAP2K1, MAP2K2, NRAS, PRKCE, PSEN1, PDGFRB, WASL, DOK1, YWHAB, CDK4, OPHN1, SGK2, SGK3, MAPK3, FYN

Kinase: PKN2 (protein kinase N2)
